GO term: inositol metabolic process
Species: Homo sapiens
Database: Gene Ontology annotations
Description: The chemical reactions and pathways involving inositol, 1,2,3,4,5,6-cyclohexanehexol, a growth factor for animals and microorganisms.
Identifier: GO:0006020
Synonyms: inositol metabolism; vitamin Bh metabolic process; vitamin Bh metabolism
Parent terms: is a polyol metabolic process
Child terms with annotated genes: inositol biosynthetic process (3); inositol catabolic process (1)
Aspect: biological process
Evidence codes: IBA biological aspect of ancestor; IDA direct assay; ISS sequence or structural similarity

Genes annotated directly (4):
- IMPA1 (inositol monophosphatase 1): involved in, IBA
- IMPA2 (inositol monophosphatase 2): involved in, IBA
- PPIP5K1 (diphosphoinositol pentakisphosphate kinase 1): involved in, IDA PMID:17412958
- PPIP5K2 (diphosphoinositol pentakisphosphate kinase 2): involved in, ISS

Further genes annotated to more specific terms (2):
- ISYNA1 (inositol-3-phosphate synthase 1)
- MIOX (myo-inositol oxygenase)
